Fibroblast
Homo sapiens, Enrichr library Jensen TISSUES

Set type: genes or proteins expressed in a tissue or cell type
Resource: http://tissues.jensenlab.org/

Genes (139):
SLC35D4, LTBP1, IL24, GALT, GTF2H5, MMP3, NEK9, IDO1, RPL7, ABR, EIF2S1, SHOX2, SLC35A2, KRR1, ADI1, APP, SDHB, H3-3B, ALDOA, LY6K, NR3C1, GAK, VTI1B, FBN1, YJU2B,
FBLN2, PMP22, PYCARD, S100A6, PRRX2, SMPD1, MBD1, PFDN5, PAPPA, TNFAIP6, ERCC4, SERPINH1, H3-3A, KLC3, SHC1, CHN1, MOXD1, TBP, HSPA5, PEX26, CCNG1, NEU1, PPA2, GALNT14, CDK7,
PPP2CB, ITGA11, XPA, GLA, BIN1, NBN, MTR, PARP2, FPGS, UQCRC1, HMGA2, TPM1, UQCR11, SDC1, CRY1, COL6A1, PIGC, FAP, MBTPS2, NR4A2, CHMP1A, IL6, KDM2B, NEU4, MMP1,
COL6A2, VIM, HDAC3, SNRPB, MFAP3, HMGCS1, PARP1, RTN4, ANXA7, TOMM20, ABL1, SH3BP4, NADK, CRELD1, RET, CACNA1C, NFATC3, ATF4, SLC3A2, PCCB, COL6A3, RAD17, PTPN13, KDM5C, KAT5,
LAMP2, AXL, PPP2CA, TRIO, TFPI2, ST7, IL20RA, CAT, TPM4, IGFBP6, OAZ1, C1QBP, TAGLN, VPS72, ATP7A, ATM, HNRNPA1, ERCC2, GOLGA5, RCAN2, LGALS3BP, TINF2, GABRB3, AR, CXCL12,
COL16A1, PTK7, GUSB, TPM2, UQCRB, THBS2, NDST1, CANX, RECK, RBMS3, ASAH1, TRIP11, F5, SMC1A
